Organism: Homo sapiens
Source: Rat Genome Database disease ontology annotations
Evidence codes: IAGP association of genotype and phenotype

Genes annotated directly (1):
- AVIL (advillin): IAGP from ClinVar; IAGP from OMIM; IAGP from ClinVar PMID:25741868; 1 more

Disease: nephrotic syndrome type 21
A familial nephrotic syndrome characterized by onset of rapidly, progressive kidney dysfunction in the first year of life, proteinuria, and diffuse mesangial sclerosis that has material basis in homozygous or compound heterozygous mutation in the AVIL gene on chromosome 12q14.1.
Identifier: DOID:0112267
Synonyms: AVIL-RELATED CONDITION; NPHS21
Parent terms: is a autosomal recessive disease; is a familial nephrotic syndrome
